Organism: Drosophila melanogaster
Source: Gene Ontology annotations
Aspect: molecular function
Evidence codes: IMP mutant phenotype; ISS sequence or structural similarity

Genes annotated directly (3):
- CanA1 (Calcineurin A1): enables, ISS PMID:1331060
- Pp2B-14D (Protein phosphatase 2B at 14D): enables, ISS PMID:8313960
- rdgC (retinal degeneration C): enables, IMP (has input ninaE) PMID:8446607

Further genes annotated to more specific terms (1):
- CanA-14F (Calcineurin A at 14F)

GO term: calcium-dependent protein serine/threonine phosphatase activity
Catalysis of the reactions: protein serine phosphate + H2O = protein serine + phosphate; and protein threonine phosphate + H2O = protein threonine + phosphate. These reactions require the presence of calcium ions.
Identifier: GO:0004723
Synonyms: calcium-dependent protein serine/threonine phosphatase, intrinsic catalyst activity
Parent terms: is a protein serine/threonine phosphatase activity
Child terms with annotated genes: calmodulin-dependent protein phosphatase activity (3)
